Organism: Homo sapiens
Source: Enrichr library GeneSigDB
Set type: gene signatures transcribed from tables of published papers
Resource: https://pubmed.ncbi.nlm.nih.gov/22110038/

Genes (76):
ABHD13, AC010627.1, AC093734.13, AC106788.1, ACTR10, ARFGAP1, ASF1A, ATAD3B, ATG10, ATP1A1-AS1, ATP6V1B2, CCAR2, CCDC126, CHMP5, CNOT12, COX11, CPED1, CRBN, CSNK1G2, FAM193A, GATA4, GET1, GIN1, GNG10, GON7,
GPN3, GRAMD4, GUSB, H2AC6, HCFC2, HPCAL1, IER3IP1, IER5L, KDM3A, KIFC3, LYSET, MED9, MRTFA, NTPCR, NUDCD2, OTUD5, PDS5A, PHOSPHO2, PIGH, PIM3, PMM2, PPM1A, PPP2R3C, PPP2R5C, PSPN,
RAP1A, RASD1, RBBP6, RP11-1114A5.5, RP11-317F4.1, RP11-397P13.6, RP11-568G11.3, RP11-629B11.4, RP11-89A12.1, SACK1H, SAFB, SAFB2, SCOC, SEC22A, SKP1P1, SNX18, SRP9, TBL1XR1, TM9SF2, TMEM38B, TMEM50B, TRIO, UGGT2, VAMP4, ZNF273,
ZSCAN31

Set: 20380719-TableS5
Study: PMID:20380719
